Norovirus Hu/GII/Seoul1055/KOR/2010 nonstructural protein
Homo sapiens, Enrichr library Virus-Host PPI P-HIPSTer 2020

Set type: human proteins that interact, or are predicted to interact, with a virus or viral protein
Resource: http://phipster.org/

Genes (43):
SUMO2, CUL1, YWHAH, YWHAE, CALR, LILRB1, TRIB3, CUL3, STAT3, HSP90AA1, VCAM1, GRB2, EP300, FN1, CBX5, YWHAG, TERF1, TP53, SRC, STAT1, TRAF2, ESR1, TAP2, ELAVL1, SQSTM1,
YWHAZ, CD8A, BAG3, VCP, GSK3B, ATM, MSN, NPM1, BRCA1, YWHAB, ABL1, CTNNB1, SFN, APP, PLEC, HSP90AB1, TERF2, YWHAQ
